# maternal specification of dorsal/ventral axis, oocyte, soma encoded

Organism: Drosophila melanogaster
Source: Gene Ontology annotations
Aspect: biological process
Evidence codes: IMP mutant phenotype; TAS traceable author statement

Polarization of the oocyte along the dorsal-ventral axis, by a gene product encoded by somatic cells. An example of this is found in Drosophila melanogaster.

Genes annotated directly (5):
- cic (capicua): involved in, IMP PMID:28278156
- dpp (decapentaplegic): involved in, IMP PMID:16781701
- sog (short gastrulation): involved in, IMP PMID:16781701
- tld (tolloid): involved in, IMP PMID:16781701
- wbl (windbeutel): involved in, TAS PMID:1425342

Identifier: GO:0007313
Synonyms: maternal determination of dorsal/ventral axis, oocyte, soma encoded; maternal specification of dorsal-ventral axis, oocyte, soma encoded; maternal specification of dorsoventral axis, oocyte, soma encoded
Parent terms: is a oocyte dorsal/ventral axis specification
